Dengue virus 3 China/80-2/1980: curated Gene Ontology annotations
Source: UniProt-GOA
Evidence codes: ISS sequence or structural similarity

extracellular region (cellular component, GO:0005576)
- Q99D35 (Genome polyprotein): located in, ISS

host cell cytoplasm (cellular component, GO:0030430)
- Q99D35: located in, ISS

host cell endoplasmic reticulum membrane (cellular component, GO:0044167)
- Q99D35: located in, ISS

host cell mitochondrion (cellular component, GO:0033650)
- Q99D35: located in, ISS

host cell nucleus (cellular component, GO:0042025)
- Q99D35: located in, ISS

virion membrane (cellular component, GO:0055036)
- Q99D35: located in, ISS

symbiont-mediated activation of host autophagy (biological process, GO:0039520)
- Q99D35: involved in, ISS
